regulation of nervous system process
Rattus norvegicus, Gene Ontology annotations

Any process that modulates the frequency, rate or extent of a neurophysiological process, an organ system process carried out by any of the organs or tissues of the nervous system.

Identifier: GO:0031644
Synonyms: regulation of neurological process; regulation of neurological system process; regulation of neurophysiological process
Parent terms: is a regulation of system process
Regulates: regulates nervous system process
Child terms with annotated genes: negative regulation of nervous system process (27); positive regulation of nervous system process (59); regulation of sensory perception (30); regulation of transmission of nerve impulse (31); modulation of excitatory postsynaptic potential (73); modulation of inhibitory postsynaptic potential (17)
Aspect: biological process
Evidence codes: IEA electronic annotation; ISO sequence orthology; ISS sequence or structural similarity

Genes annotated directly (3):
- Nos3 (nitric oxide synthase 3): involved in, ISO
- Htr2c (5-hydroxytryptamine receptor 2C): involved in, ISS; ISO
- Rock2 (Rho-associated coiled-coil containing protein kinase 2): involved in, ISO

Genes annotated directly: involved in, IEA (4):
- Nlgn3 (neuroligin 3)
- Ifng (interferon gamma)
- Nlgn2 (neuroligin 2)
- Nlgn1 (neuroligin 1)

Further genes annotated to more specific terms (170):
Gsk3b, Syne1, Unc80, Nrdc, Avpr1a, Igf1, Glra1, Tac4, Grin2d, Agt, Prkn, Ctsc, Itga2, Trpa1, Grm1, C3, Tmem25, Rims2, Dlg4, Tmem108, Tbc1d24, Grik1, Sv2c, Hgf, Mgll,
Fmr1, Pnoc, Fig4, Lpin1, Fabp5, Il6, Tppp, Cbln1, Tenm4, Npy2r, Nmu, Chrna2, Grin2a, Pten, Oprpn, Oprk1, Lrrc15, Hnrnpk, Gria2, Il10ra, Ghsr, Kcnc4, Rgs4, Dbn1, Neto1,
App, Rims1, Grin1, Atpsckmt, Igsf11, Pard3, Grp, Dvl1, Elovl4, Mapk8ip2, Trpv1, Ssh1, Grik2, Zfhx2, Grip1, Ntrk2, Ngfr, Tnf, Rnf220, Stx1b, Lrrk2, Shank3, Hcrt, Acp3, Chrna7,
Grm5, Smarca4, Mrgprx1, Nmur2, Adrb2, Wasf3, Il10, Baiap2, Nalcn, Ccn3, Cntnap2, Dicer1, Mtmr2, Mir500, Grin2b, Vcsa2, Tac1, Grin2c, Fgf12, Crh, Drd4, Nrxn1, Grk2, Rnf10, Mir23a,
Ntsr1, Gria1, Tmem98, Erbb4, Zmynd8, Gpr171, Cst7, Myrf, Ghrl, Cacnb3, Zfp488, Pyy, Tmem100, Cartpt, Pclo, Slc25a12, Eif2ak3, Gba1, Eif4a3, Jam2, Pawr, Pirt, Fgfbp3, Igsf9b, Prkcz,
Adora1, Wnt7a, Cdk18, Sh3gl1, S1pr2, Mag, Nsf, Afdn, Abcb1a, Egr2, Slc8a3, Nalf1, Mtnr1b, Slc8a2, LOC108352824, S100b, Cux2, Dmpk, Sv2a, Itgax, Abat, Smr3b, Qki, Tf, Tnr,
Chrnb4, Ptk2b, Avp, Shank1, Prkar1b, Stx1a, Tnfrsf1b, Reln, Tafa4, Chrna5, Ccl3, Calca, Dag1, Rapgef4, Plk2, Tnfrsf21, Celf4, Unc79, Ncmap, Sox10
